GO term: dol-P-Man:Man(8)GlcNAc(2)-PP-Dol alpha-1,2-mannosyltransferase activity
Species: Schizosaccharomyces pombe
Database: Gene Ontology annotations
Description: Catalysis of the reaction: an alpha-D-Man-(1->2)-alpha-D-Man-(1->2)-alpha-D-Man-(1->3)-[alpha-D-Man-(1->2)-alpha-D-Man-(1->3)-[alpha-D-Man-(1->6)]-alpha-D-Man-(1->6)]-beta-D-Man-(1->4)-beta-D-GlcNAc-(1->4)-alpha-D-GlcNAc-diphospho-di-trans,poly-cis-dolichol + a di-trans,poly-cis-dolichyl beta-D-mannosyl phosphate = an alpha-D-Man-(1->2)-alpha-D-Man-(1->2)-alpha-D-Man-(1->3)-[alpha-D-Man-(1->2)-alpha-D-Man-(1->3)-[alpha-D-Man-(1->2)-alpha-D-Man-(1->6)]-alpha-D-Man-(1->6)]-beta-D-Man-(1->4)-beta-D-GlcNAc-(1->4)-alpha-D-GlcNAc-diphospho-di-trans,poly-cis-dolichol + a di-trans,poly-cis-dolichyl phosphate + H+.
Identifier: GO:0052918
Parent terms: is a alpha-1,2-mannosyltransferase activity; is a GlcNAc(2)-PP-Dol mannosyltransferase activity
Aspect: molecular function
Evidence codes: IEA electronic annotation

Genes annotated directly (1):
- alg9 (mannosyltransferase complex subunit Alg9): enables, IEA
